# Cell Division iModulon

Organism: Pseudomonas aeruginosa PAO1
Source: iModulonDB, dataset precise364
Method: independent component analysis of an RNA expression compendium
Expression variance explained: 1.69%

Member genes:
- chpB (PA0414): methylesterase [Cell motility]
- coaB (PA0723): phage coat protein B
- PA1059: monovalent cation/H+ antiporter subunit G [Inorganic ion transport and metabolism]
- pslI (PA2239): biofilm formation protein PslI [Cell wall/membrane/envelope biogenesis]
- nuoK (PA2646): NADH-quinone oxidoreductase subunit K [Energy production and conversion]
- ftsA (PA4408): cell division protein FtsA [Cell cycle control, cell division, chromosome partitioning]
- ftsQ (PA4409): cell division protein FtsQ [Cell cycle control, cell division, chromosome partitioning]
- ddlB (PA4410): D-alanine--D-alanine ligase [Nucleotide transport and metabolism]
- murC (PA4411): UDP-N-acetylmuramate--L-alanine ligase [Cell wall/membrane/envelope biogenesis]
- murG (PA4412): undecaprenyldiphospho-muramoylpentapeptide beta-N- acetylglucosaminyltransferase [Cell wall/membrane/envelope biogenesis]
- ftsW (PA4413): cell division protein FtsW [Cell wall/membrane/envelope biogenesis]
- murD (PA4414): UDP-N-acetylmuramoyl-L-alanyl-D-glutamate synthetase [Cell wall/membrane/envelope biogenesis]
- mraY (PA4415): phospho-N-acetylmuramoyl-pentapeptide-transferase [Cell wall/membrane/envelope biogenesis]
- murF (PA4416): UDP-N-acetylmuramoyl-tripeptide--D-alanyl-D-alanine ligase [Cell wall/membrane/envelope biogenesis]
- PA4635: hypothetical protein [Function unknown]

Function: Cell wall biosynthesis
Category: Structural Components
